# left lung mesenchyme

Organism: Mus musculus
Source: Alliance of Genome Resources curated wild-type expression
Aspect: anatomical structure

Genes expressed here (43):
- Adam12 (ADAM metallopeptidase domain 12): (TS23, RNA in situ) PMID:21267068
- Baz1b (bromodomain adjacent to zinc finger domain, 1B): (TS21, RNA in situ) PMID:22711520
- Brd7 (bromodomain containing 7): (TS21, RNA in situ) PMID:22711520
- Creb3l1 (cAMP responsive element binding protein 3-like 1): (TS21, RNA in situ) PMID:22711520
- Cyp26a1 (cytochrome P450, family 26, subfamily a, polypeptide 1): (TS22, RNA in situ) PMID:10862743
- E2f1 (E2F transcription factor 1): (TS21, RNA in situ) PMID:22711520
- Efnb1 (ephrin B1): (TS20, RNA in situ) PMID:7649373
- Elk3 (ETS transcription factor ELK3): (TS21, RNA in situ) PMID:22711520
- Ets1 (Ets proto-oncogene 1, transcription factor): (TS21, RNA in situ) PMID:22711520
- Ets2 (Ets proto-oncogene 2, transcription factor): (TS21, RNA in situ) PMID:22711520
- Fgf10 (fibroblast growth factor 10): (TS22, RNA in situ) PMID:11493531; (TS21, RNA in situ) PMID:11493531; 2 more
- Foxf1 (forkhead box F1): (TS20, RNA in situ) PMID:11493558; (TS21, RNA in situ) PMID:22711520
- Foxf2 (forkhead box F2): (TS21, RNA in situ) PMID:22711520
- Foxh1 (forkhead box H1): (TS21, RNA in situ) PMID:22711520
- Foxm1 (forkhead box M1): (TS21, RNA in situ) PMID:22711520
- Gli2 (GLI-Kruppel family member GLI2): (TS21, RNA in situ) PMID:22711520
- Hhex (hematopoietically expressed homeobox): (TS21, RNA in situ) PMID:22711520
- Hif1a (hypoxia inducible factor 1, alpha subunit): (TS21, RNA in situ) PMID:22711520
- Hif3a (hypoxia inducible factor 3, alpha subunit): (TS21, RNA in situ) PMID:22711520
- Hoxb8 (homeobox B8): (TS20, RNA in situ) PMID:22711520
- Id3 (inhibitor of DNA binding 3): (TS21, RNA in situ) PMID:22711520
- Kdr (kinase insert domain protein receptor): (TS20, RNA in situ) PMID:8287798
- Lef1 (lymphoid enhancer binding factor 1): (TS21, RNA in situ) PMID:22711520
- Lhx6 (LIM homeobox protein 6): (TS21, RNA in situ) PMID:22711520
- Meis1 (Meis homeobox 1): (TS21, RNA in situ) PMID:22711520
- Mmrn1 (multimerin 1): (TS23, RNA in situ) PMID:21267068
- Myc (Myc proto-oncogene, bHLH transcription factor): (TS20, RNA in situ) PMID:8287798
- Nfib (nuclear factor I/B): (TS26, RNA in situ) PMID:11850179
- Nr2f1 (nuclear receptor subfamily 2, group F, member 1): (TS21, RNA in situ) PMID:22711520
- Nr2f2 (nuclear receptor subfamily 2, group F, member 2): (TS21, RNA in situ) PMID:22711520; (TS22, RNA in situ) PMID:10862743; 1 more
- Pitx2 (paired-like homeodomain transcription factor 2): (TS20, immunohistochemistry) PMID:10822271; (TS21, RNA in situ) PMID:22711520
- Pou2f1 (POU domain, class 2, transcription factor 1): (TS21, RNA in situ) PMID:22711520
- Pou3f1 (POU domain, class 3, transcription factor 1): (TS21, RNA in situ) PMID:22711520
- Sfi1 (Sfi1 homolog, spindle assembly associated (yeast)): (TS23, RNA in situ) PMID:21267068
- Shh (sonic hedgehog signaling molecule): (TS22, RNA in situ) PMID:11493531
- Smarca5 (SNF2 related chromatin remodeling ATPase 5): (TS21, RNA in situ) PMID:22711520
- Snai1 (snail family zinc finger 1): (TS21, RNA in situ) PMID:22711520
- Sox18 (SRY (sex determining region Y)-box 18): (TS21, RNA in situ) PMID:22711520
- Sox7 (SRY (sex determining region Y)-box 7): (TS21, RNA in situ) PMID:22711520
- Tbx3 (T-box 3): (TS21, RNA in situ) PMID:22711520
- Tcea1 (transcription elongation factor A (SII) 1): (TS21, RNA in situ) PMID:22711520
- Tcf21 (transcription factor 21): (TS21, RNA in situ) PMID:22711520
- Zfhx3 (zinc finger homeobox 3): (TS21, RNA in situ) PMID:22711520

Further genes annotated to more specific terms (3):
- Kit (Kit proto-oncogene receptor tyrosine kinase)
- Rarg (retinoic acid receptor, gamma)
- Tgfb1i1 (transforming growth factor beta 1 induced transcript 1)

Identifier: EMAPA:17654
Parent terms: is a lung mesenchyme; part of left lung
Child terms with annotated genes: left lung lobar bronchus mesenchyme (4)
